chr2 151368334 151368411
Homo sapiens, miEAA, miRBase Cluster precursor

microRNAs (2):
hsa-mir-4773-1, hsa-mir-4773-2
